GO term: bent DNA binding
Species: Bos taurus
Database: Gene Ontology annotations
Description: Binding to DNA in a bent conformation.
Identifier: GO:0003681
Parent terms: is a DNA binding
Aspect: molecular function
Evidence codes: IBA biological aspect of ancestor

Genes annotated directly (1):
- SNAPC3 (small nuclear RNA activating complex polypeptide 3): enables, IBA
